# FOXO1 (forkhead box O1)

Organism: Homo sapiens
Source: ChEA3 tissue library, liver
Content: genes co-expressed with the factor in samples of this tissue

Co-expressed genes (299):
RNF152, ARHGEF26, OSBPL11, SOCS2, KLF11, ALAS1, EPB41L4B, EDNRB, NR5A2, PPARGC1A, PLPP3, C9orf72, N4BP2L1, ABCA8, RORA, BCO2, AGTR1, SRD5A1, KLF12, GYS2, SLC2A2, ST3GAL6, SYBU, KLF9, PANK1,
C6, ASPA, FBXO21, SOCS6, FERMT2, GAREM1, FAM110C, PIK3R1, LPIN2, ERN1, PLSCR4, CPEB3, ZCCHC2, AASS, RETREG1, PUS10, FNDC3A, DPYD, A1CF, PIK3R4, CFL2, ABCA6, SLC22A10, YPEL2, FBXL3,
SALL1, CYP3A43, ABCA9, LPAL2, CYP3A5, PDE3B, SIK3, RP11-545J16.1, SLC19A2, GPHN, DUSP16, AKAP6, HLF, SOX5, SLC10A5, RP11-344N10.4, ADRA1A, SLC25A15, KCTD9P4, LYVE1, HOOK1, MYO16, PCK1, MAP3K2, IQGAP2,
NADK2, CDC37L1, NFIL3, LARP4, MAT1A, SUCLG2, CXCL2, AC010733.5, MTND4P19, CP, FRMD4B, CACNB2, IGF1, SULT2A1, RGPD2, VWA8, MBNL2, RANBP3L, VPS36, PPTC7, STYX, PSD3, KLHL24, RALGAPA2, ANGPTL1,
ETS2, MAN1C1, GCH1, TRIB1, MRO, ARHGAP42, LURAP1L, PROX1, RALGPS2, SLC1A2, DEPDC7, ALDH6A1, CREM, MTUS1, ATXN7, MPDZ, CYP2C9, MASP1, ZFAND5, G6PC1, DMGDH, GADD45B, NFIA, LEPR, PROS1,
SLC25A30, SLC23A2, RNF13, SORBS2, RNF125, ABCA10, SLC30A1, AP000857.2, TDRD15, L3MBTL4, MYO1B, CSRNP1, RP11-400G3.5, CERT1, LIFR, GCNT1P3, HS3ST3B1, PLET1, ACKR4, NSUN6, CYP2C58P, MTHFD1, SLC7A2, RNF180, GPAT3,
XRN1, SORL1, HYCC2, AADAC, SCML1, AGL, USF3, ZBTB10, AOX1, F13B, AR, BCKDHB, FCHO2, HSPE1P11, TAPT1, ARK2C, DUSP10, SDC4, TENM1, BKGD, CLPX, COL6A6, FNIP2, LARP1B, RASGEF1B,
KCND3, COLEC10, PIK3C2G, F9, AHR, FCHSD2, YBX1P3, SLC35D1, CYP2B6, ALDOB, TUBE1, RCAN1, ELL2, SLC35A3, ACADL, MRC1, ACADSB, MT1JP, PTPN2P2, ACSL1, ITSN2, HIVEP1, TLR4, RAB21, ERLIN1,
CTC-281F24.3, NMNAT1P1, FGD4, RP11-647O20.1, C8B, ST13P10, FMO3, MTND4P20, SLC26A5, IL1RAP, KMO, PBLD, FMO5, SPATA6L, MICU3, BLNK, IYD, MBL2, DBT, UTS2B, CYP39A1, PLSCR2, RP11-372E1.7, NRG1, EVA1A,
CPED1, LPA, TLCD4, ACADM, DNASE1L3, CFHR2, ZBTB20, ABHD18, KLHDC1, GMFBP1, SOWAHC, SLCO1B1, PDLIM1P4, NHLRC2, RALGAPA1, PPM1A, B4GALNT2, ECM2, AFM, SRD5A2, ZBTB21, ATOSA, CPB2, HSD17B13, TGDS,
CDO1, CREBL2, KDSR, CPEB4, RAD17P2, IL1RN, SIK2, AGMO, SLCO1B3, NNMT, C9, ABCB11, TRMT11, WDR72, ADGRA3, CISH, TMEM220, MRPS36P4, HGF, RPS20P5, CYP4V2, LDLRAD4, RUNDC3B, SLC25A27, ZSWIM6,
ZC2HC1C, APBA1, CDH19, MMUT, FAM47E, CIDEB, MBIP, RLIMP1, OIT3, TUT7, ADRA1B, NIPAL1, SLC38A4, PDLIM5, RAPH1, HNRNPA1P29, SCP2, PXDC1, FYB2, CEP57, ABCD3, C8A, SEC24B, CYP2C19
